microRNA set: positive regulation of skeletal muscle cell differentiation (GO:2001016)
Species: Homo sapiens
Database: miEAA, GO Annotations indirect mature

microRNAs (49):
hsa-miR-335-5p hsa-miR-5582-3p hsa-miR-548a-3p hsa-miR-135b-5p hsa-miR-21-5p hsa-miR-513a-5p hsa-miR-548j-3p hsa-miR-6505-3p hsa-miR-548aj-3p hsa-miR-548e-3p hsa-miR-4280 hsa-miR-122b-3p hsa-let-7b-5p hsa-miR-548d-3p hsa-miR-548aq-3p hsa-miR-548f-3p hsa-miR-499a-3p hsa-miR-26b-5p hsa-miR-494-3p hsa-miR-548ah-3p hsa-miR-548x-3p hsa-miR-548am-3p hsa-miR-149-5p hsa-miR-27b-3p hsa-miR-149-3p
hsa-miR-140-3p hsa-miR-223-3p hsa-miR-548h-3p hsa-miR-4668-5p hsa-miR-548ac hsa-miR-21-3p hsa-miR-27a-3p hsa-miR-548z hsa-miR-4494 hsa-miR-3674 hsa-miR-23a-3p hsa-miR-548ar-3p hsa-miR-124-3p hsa-miR-6844 hsa-miR-7844-5p hsa-miR-142-3p hsa-miR-548bb-3p hsa-miR-214-3p hsa-let-7c-5p hsa-miR-6073 hsa-miR-548az-3p hsa-miR-1-3p hsa-miR-548ae-3p hsa-miR-92a-3p
